PRKDC (protein kinase, DNA-activated, catalytic subunit)
Homo sapiens, TransmiR v3, ChIP-seq

Level 1: binding at a predicted promoter (20):
hsa-mir-12136, hsa-mir-1244-1, hsa-mir-185, hsa-mir-30c-1, hsa-mir-30e, hsa-mir-3198-2, hsa-mir-339, hsa-mir-3909, hsa-mir-4672, hsa-mir-4746, hsa-mir-4999, hsa-mir-548s, hsa-mir-568, hsa-mir-629, hsa-mir-640, hsa-mir-6510, hsa-mir-659, hsa-mir-6721, hsa-mir-6737, hsa-mir-6810

Level 2: binding at a promoter supported by high-throughput data (36):
hsa-mir-103a-2, hsa-mir-1273d, hsa-mir-1276, hsa-mir-128-1, hsa-mir-148b, hsa-mir-2467, hsa-mir-3129, hsa-mir-3162, hsa-mir-3940, hsa-mir-4423, hsa-mir-4440, hsa-mir-4441, hsa-mir-4461, hsa-mir-4479, hsa-mir-4485, hsa-mir-4517, hsa-mir-4525, hsa-mir-4690, hsa-mir-4748, hsa-mir-4796, hsa-mir-5088, hsa-mir-5187, hsa-mir-548bb, hsa-mir-571, hsa-mir-638,
hsa-mir-658, hsa-mir-6728, hsa-mir-6762, hsa-mir-6791, hsa-mir-6793, hsa-mir-6799, hsa-mir-6819, hsa-mir-6833, hsa-mir-6878, hsa-mir-7-1, hsa-mir-769
